Organism: Gallus gallus
Source: Gene Ontology annotations
Aspect: biological process
Evidence codes: IEA electronic annotation

Genes annotated directly (2):
- CFTR (cystic fibrosis transmembrane conductance regulator): involved in, IEA
- SLC26A3 (solute carrier family 26 member 3): involved in, IEA

Further genes annotated to more specific terms (4):
OCA2, SLC45A2, SLC7A11, TMEM175

GO term: intracellular pH elevation
Any process that increases the internal pH of a cell, corresponding to a decrease in hydrogen ion concentration.
Identifier: GO:0051454
Synonyms: cell pH elevation; cellular alkalinization; elevation of cellular pH; intracellular alkalinization; pH elevation in cell
Parent terms: is a regulation of intracellular pH
Child terms with annotated genes: lysosomal lumen pH elevation (4)
